WAGR syndrome ORPHA:893
Homo sapiens, Enrichr library Orphanet Augmented 2021

Set type: genes associated with a disease
Resource: http://www.orphadata.org/

Genes (103):
- FAM171B (family with sequence similarity 171 member B)
- POU3F2 (POU class 3 homeobox 2)
- NR2F1 (nuclear receptor subfamily 2 group F member 1)
- LRP6 (LDL receptor related protein 6)
- ETV5 (ETS variant transcription factor 5)
- PURG (purine rich element binding protein G)
- KIAA1549 (KIAA1549)
- CAP2 (cyclase associated actin cytoskeleton regulatory protein 2)
- C1QL1 (complement C1q like 1)
- MEIS2 (Meis homeobox 2)
- TLCD5 (TLC domain containing 5)
- PYGO1 (pygopus family PHD finger 1)
- ENAH (ENAH actin regulator)
- GPR176 (G protein-coupled receptor 176)
- MEX3A (mex-3 RNA binding family member A)
- TEAD1 (TEA domain transcription factor 1)
- MTMR2 (myotubularin related protein 2)
- RBFOX2 (RNA binding fox-1 homolog 2)
- ZFHX4 (zinc finger homeobox 4)
- EPHA5 (EPH receptor A5)
- LCA5 (lebercilin LCA5)
- GAD1 (glutamate decarboxylase 1)
- GPR161 (G protein-coupled receptor 161)
- ANLN (anillin, actin binding protein)
- FAM171A2 (family with sequence similarity 171 member A2)
- RPGRIP1L (RPGRIP1 like)
- PDE10A (phosphodiesterase 10A)
- DPY19L2P4 (DPY19L2 pseudogene 4)
- ZIC2 (Zic family zinc finger 2)
- KIRREL1 (kirre like nephrin family adhesion molecule 1)
- MID1 (midline 1)
- MGAT5B (alpha-1,6-mannosylglycoprotein 6-beta-N-acetylglucosaminyltransferase B)
- PRKAA2 (protein kinase AMP-activated catalytic subunit alpha 2)
- RGS20 (regulator of G protein signaling 20)
- KIF7 (kinesin family member 7)
- ANTXR1 (ANTXR cell adhesion molecule 1)
- C1QL4 (complement C1q like 4)
- SEZ6L2 (seizure related 6 homolog like 2)
- KLHL23 (kelch like family member 23)
- RASSF8 (Ras association domain family member 8)
- CHST3 (carbohydrate sulfotransferase 3)
- FMN2 (formin 2)
- ADAMTS3 (ADAM metallopeptidase with thrombospondin type 1 motif 3)
- APLP1 (amyloid beta precursor like protein 1)
- TGFB2 (transforming growth factor beta 2)
- TENM3 (teneurin transmembrane protein 3)
- ASIC1 (acid sensing ion channel subunit 1)
- LARP6 (La ribonucleoprotein 6, translational regulator)
- WT1 (WT1 transcription factor)
- PGBD1 (piggyBac transposable element derived 1)
- DLX1 (distal-less homeobox 1)
- GLRB (glycine receptor beta)
- FJX1 (four-jointed box kinase 1)
- CIT (citron rho-interacting serine/threonine kinase)
- RAB23 (RAB23, member RAS oncogene family)
- MPP3 (MAGUK p55 scaffold protein 3)
- FRMD5 (FERM domain containing 5)
- SLC35G2 (solute carrier family 35 member G2)
- MTCL1 (microtubule crosslinking factor 1)
- IFT81 (intraflagellar transport 81)
- POPDC3 (popeye domain cAMP effector 3)
- DCLK2 (doublecortin like kinase 2)
- SCHIP1 (schwannomin interacting protein 1)
- RNF182 (ring finger protein 182)
- ETV1 (ETS variant transcription factor 1)
- CACNA2D1 (calcium voltage-gated channel auxiliary subunit alpha2delta 1)
- WASF1 (WASP family member 1)
- CERS1 (ceramide synthase 1)
- CDH2 (cadherin 2)
- RAB40A (RAB40A, member RAS oncogene family)
- CFL2 (cofilin 2)
- EXTL2 (exostosin like glycosyltransferase 2)
- PTPN11 (protein tyrosine phosphatase non-receptor type 11)
- MIR1915HG (MIR1915 host gene)
- B4GALNT1 (beta-1,4-N-acetyl-galactosaminyltransferase 1)
- NLGN1 (neuroligin 1)
- DCBLD2 (discoidin, CUB and LCCL domain containing 2)
- PNMA2 (PNMA family member 2)
- SCG2 (secretogranin II)
- LHX9 (LIM homeobox 9)
- MAP1B (microtubule associated protein 1B)
- WNT3 (Wnt family member 3)
- DZIP1 (DAZ interacting zinc finger protein 1)
- CKAP5 (cytoskeleton associated protein 5)
- HSPA4L (heat shock protein family A (Hsp70) member 4 like)
- SMARCA1 (SNF2 related chromatin remodeling ATPase 1)
- KIAA1549L (KIAA1549 like)
- PAX6 (paired box 6)
- GLI2 (GLI family zinc finger 2)
- LRP4 (LDL receptor related protein 4)
- STMN1 (stathmin 1)
- DEPDC1 (DEP domain containing 1)
- FLNC (filamin C)
- ZBED8 (zinc finger BED-type containing 8)
- LRRC49 (leucine rich repeat containing 49)
- FGF2 (fibroblast growth factor 2)
- BDNF (brain derived neurotrophic factor)
- CSPG5 (chondroitin sulfate proteoglycan 5)
- KCTD16 (potassium channel tetramerization domain containing 16)
- CLGN (calmegin)
- TMEM237 (transmembrane protein 237)
- MPP2 (MAGUK p55 scaffold protein 2)
- DRP2 (dystrophin related protein 2)
